regulation of cardiac muscle contraction
Canis lupus familiaris, Gene Ontology annotations

Any process that modulates the frequency, rate or extent of cardiac muscle contraction.

Identifier: GO:0055117
Parent terms: is a regulation of striated muscle contraction; is a regulation of heart contraction
Regulates: regulates cardiac muscle contraction
Child terms with annotated genes: regulation of cardiac muscle contraction by calcium ion signaling (10); negative regulation of cardiac muscle contraction (2); positive regulation of cardiac muscle contraction (3); regulation of cardiac muscle cell contraction (16)
Aspect: biological process
Evidence codes: IBA biological aspect of ancestor; IEA electronic annotation

Genes annotated directly (2):
- TNNI3K (TNNI3 interacting kinase): involved in, IBA; IEA
- RNF207 (ring finger protein 207): involved in, IBA; IEA

Genes annotated directly: involved in, IEA (11):
- GJA5 (gap junction protein alpha 5)
- HCN4 (hyperpolarization activated cyclic nucleotide gated potassium channel 4)
- P2RX4 (purinergic receptor P2X 4)
- BMP10 (bone morphogenetic protein 10)
- CAV3 (caveolin 3)
- RYR2 (ryanodine receptor 2)
- EHD3 (EH domain containing 3)
- ADRA1B (adrenoceptor alpha 1B)
- SCN10A (sodium voltage-gated channel alpha subunit 10)
- SMAD7 (SMAD family member 7)
- ADRA1A (adrenoceptor alpha 1A)

Further genes annotated to more specific terms (25):
- ACE2 (angiotensin converting enzyme 2)
- ADRB2 (adrenoceptor beta 2)
- ADRB3 (adrenoceptor beta 3)
- ASPH (aspartate beta-hydroxylase)
- ATP1B1 (ATPase Na+/K+ transporting subunit beta 1)
- ATP2A2 (ATPase sarcoplasmic/endoplasmic reticulum Ca2+ transporting 2)
- CASQ2 (calsequestrin 2)
- CAV1 (caveolin 1)
- CTNNA3 (catenin alpha 3)
- DLG1 (discs large MAGUK scaffold protein 1)
- DSC2 (desmocollin 2)
- DSG2 (desmoglein 2)
- DSP (desmoplakin)
- FKBP1A (FKBP prolyl isomerase 1A)
- FKBP1B (FKBP prolyl isomerase 1B)
- KCNQ1 (potassium voltage-gated channel subfamily Q member 1)
- LOC119880472 (peptidyl-prolyl cis-trans isomerase FKBP1B)
- PKP2 (plakophilin 2)
- PLN (phospholamban)
- RGS2 (regulator of G protein signaling 2)
- SCN5A (sodium voltage-gated channel alpha subunit 5)
- SLC9A1 (solute carrier family 9 member A1)
- SRI (sorcin)
- STC1 (stanniocalcin 1)
- TRDN (triadin)
